Organism: Caenorhabditis elegans
Source: WormEnrichr library GO Molecular Function 2018
Set type: genes annotated to a Gene Ontology molecular function

Genes (58):
- B0563.7 (putative calcium-binding protein B0563.7)
- C01G10.7 (Citramalyl-CoA lyase, mitochondrial)
- C56C10.9 (45 kDa calcium-binding protein)
- cal-1 (Calmodulin-like protein;EF-hand domain-containing protein)
- cal-2 (EF-hand domain-containing protein)
- cal-3 (EF-hand domain-containing protein)
- cal-4 (EF-hand domain-containing protein)
- cal-5 (EF-hand domain-containing protein)
- cal-8 (EF-hand domain-containing protein)
- calu-1 (EF-hand domain-containing protein;Reticulocalbin-3)
- calu-2 (EF-hand domain-containing protein)
- ccdc-47 (PAT complex subunit CCDC47)
- cex-1 (Calexcitin-1)
- cex-2 (Calexcitin-2)
- cmd-1 (Calmodulin;EF-hand domain-containing protein)
- cnb-1 (EF-hand domain-containing protein;Protein phosphatase 2B regulatory subunit cnb-1)
- cnx-1 (Calnexin)
- crn-1 (Flap endonuclease 1)
- crt-1 (Calreticulin)
- csq-1 (Calsequestrin)
- dut-1 (dUTP diphosphatase)
- E02A10.3 (EF-hand domain-containing protein)
- esyt-2 (C2 domain-containing protein)
- F08F8.7 (Ribulose-phosphate 3-epimerase)
- F43C9.2 (Calmodulin;EF-hand domain-containing protein)
- figl-1 (AAA domain-containing protein;Fidgetin-like protein 1;Spastin/Vps4 C-terminal domain-containing protein)
- hprt-1 (Hypoxanthine phosphoribosyltransferase)
- itr-1 (Inositol 1,4,5-trisphosphate receptor itr-1)
- K03A1.4 (EF-hand domain-containing protein)
- mctp-1 (C2 domain-containing protein)
- msh-2 (DNA mismatch repair proteins mutS family domain-containing protein)
- mup-2 (Troponin T)
- ost-1 (Kazal-like domain-containing protein;SPARC)
- pat-10 (EF-hand domain-containing protein)
- R08D7.5 (putative calcium-binding protein R08D7.5)
- R151.10 (uncharacterized protein)
- snt-1 (C2 domain-containing protein;Synaptotagmin-1)
- snt-2 (Synaptotagmin 2)
- snt-3 (C2 domain-containing protein)
- snt-4 (C2 domain-containing protein)
- snt-5 (C2 domain-containing protein)
- snt-6 (C2 domain-containing protein)
- snt-7 (C2 domain-containing protein)
- sod-2 (Superoxide dismutase)
- sod-3 (Superoxide dismutase)
- stim-1 (Stromal interaction molecule 1)
- tax-6 (Serine/threonine-protein phosphatase 2B catalytic subunit)
- tct-1 (Translationally-controlled tumor protein homolog)
- tnc-2 (Troponin C)
- tnt-2 (Troponin T)
- tnt-3 (TropoNin T;Troponin T)
- tnt-4 (Troponin T, skeletal muscle)
- ttx-7 (Inositol monophosphatase ttx-7)
- unc-31 (Calcium-dependent secretion activator)
- unc-68 (Ryanodine receptor)
- wrn-1 (ATP-dependent helicase wrn-1)
- Y22D7AL.10 (10 kDa heat shock protein, mitochondrial)
- Y62E10A.13 (Phosphoserine phosphatase)

Gene set: metal ion binding (GO:0046872)
